Organism: Mus musculus
Source: miEAA, miRPathDB GO Biological process mature

microRNAs (2):
mmu-miR-1948-3p, mmu-miR-568

microRNA set: positive regulation of cyclin-dependent protein kinase activity
